Compound: WAY-337355
Species: Homo sapiens
Database: Probes & Drugs

Targets (8):
- KDM4E (lysine demethylase 4E): biochemical pActivity 4.5
- HTT (huntingtin): biochemical pActivity 5.85
- MAPK1 (mitogen-activated protein kinase 1): biochemical pActivity 4.85
- L3MBTL1 (L3MBTL histone methyl-lysine binding protein 1): biochemical pActivity 4.6
- PKM (pyruvate kinase M1/2): biochemical pActivity 4.5
- LMNA (lamin A/C): biochemical pActivity 5.35
- RORC (RAR related orphan receptor C): biochemical pActivity 5.48
- CAWG_05553: cellular pActivity 5.29
